# ion transmembrane transport

Organism: Homo sapiens
Source: miEAA, miRPathDB GO Biological process mature

microRNAs (5):
- hsa-miR-126-3p
- hsa-miR-196b-5p
- hsa-miR-206
- hsa-miR-451a
- hsa-miR-4670-5p
